# allantoin:proton symporter activity

Organism: Arabidopsis thaliana
Source: Gene Ontology annotations
Aspect: molecular function
Evidence codes: IBA biological aspect of ancestor; IDA direct assay

Enables the transfer of a solute or solutes from one side of a membrane to the other according to the reaction: allantoin(out) + H+(out) = allantoin(in) + H+(in) by secondary active transport.

Genes annotated directly (5):
- UPS1 (ureide permease 1): enables, IDA PMID:11971139; IBA
- UPS2 (ureide permease 2): enables, IDA PMID:15308648; IBA
- UPS3 (ureide permease 3): enables, IBA
- UPS4 (ureide permease 4): enables, IBA
- UPS5 (ureide permease 5): enables, IDA PMID:16738859; IBA

Identifier: GO:0005274
Parent terms: is a solute:proton symporter activity
